Organism: Xenopus tropicalis
Source: Alliance of Genome Resources disease annotations
Evidence codes: IEA electronic annotation

Associated genes (4):
- ccl20 (C-C motif chemokine ligand 20): marker via orthology, IEA based on CCL20 (Hsa)
- ccl20.2 (C-C motif chemokine 20 gene 2): marker via orthology, IEA based on CCL20 (Hsa)
- ccl20a (C-C motif chemokine 20): marker via orthology, IEA based on CCL20 (Hsa)
- ccr6 (chemokine (C-C motif) receptor 6): marker via orthology, IEA based on CCR6 (Hsa)

Further genes annotated to more specific terms (1):
- cdkn2b (cyclin-dependent kinase inhibitor 2B)

Disease: exanthem
A skin disease that is characterized by a rash that results from a variety of causes including bacteria, viruses, toxins, drugs and autoimmune disorders.
Identifier: DOID:0050486
Synonyms: exanthema; rash; skin rash
Parent terms: is a skin disease
Child terms with annotated genes: viral exanthem (1)
